# Cryopyrin-Associated Periodic syndromes (CAPS)

Organism: Homo sapiens
Source: Enrichr library Rare Diseases GeneRIF Gene Lists
Set type: genes associated with a disease
Resource: https://www.ncbi.nlm.nih.gov/gene/about-generif

Genes (19):
- BTK (Bruton tyrosine kinase)
- CARD8 (caspase recruitment domain family member 8)
- CASP1 (caspase 1)
- IL18 (interleukin 18)
- IL1A (interleukin 1 alpha)
- IL1B (interleukin 1 beta)
- IL1RN (interleukin 1 receptor antagonist)
- IL6 (interleukin 6)
- MEFV (MEFV innate immunity regulator, pyrin)
- MVK (mevalonate kinase)
- NLRC4 (NLR family CARD domain containing 4)
- NLRP12 (NLR family pyrin domain containing 12)
- NLRP3 (NLR family pyrin domain containing 3)
- PLCG2 (phospholipase C gamma 2)
- POP1 (POP1 ribonuclease P/MRP subunit)
- PSTPIP1 (proline-serine-threonine phosphatase interacting protein 1)
- PYCARD (PYD and CARD domain containing)
- TRPA1 (transient receptor potential cation channel subfamily A member 1)
- XIAP (X-linked inhibitor of apoptosis)
